# Baller-Gerold syndrome

Organism: Danio rerio
Source: Alliance of Genome Resources disease annotations
Evidence codes: IEA electronic annotation

A synostosis characterized by coronal craniosynostosis, short stature, and aplasia or hypoplasia of the radial bone.

Associated genes (1):
- recql4 (RecQ helicase-like 4): implicated via orthology, IEA based on RECQL4 (Hsa), Recql4 (Mmu)

Identifier: DOID:0050654
Synonyms: BGS; craniosynostosis-radial aplasia syndrome; craniosynostosis with radial defects
Parent terms: is a syndrome; is a craniosynostosis
